Organism: Macaca mulatta
Source: Gene Ontology annotations
Aspect: biological process
Evidence codes: IBA biological aspect of ancestor; IEA electronic annotation

Genes annotated directly (4):
- CORO1A (coronin 1A): involved in, IEA
- AP3S2 (adaptor related protein complex 3 subunit sigma 2): involved in, IEA
- ARPIN (actin related protein 2/3 complex inhibitor): involved in, IEA
- C15orf38: involved in, IBA; IEA

Further genes annotated to more specific terms (4):
CORO1B, CTNNA2, DNAI3, HIP1R

GO term: negative regulation of actin nucleation
Any process that stops, prevents, or reduces the frequency, rate or extent of actin nucleation, the initial step in the formation of an actin filament in which actin monomers combine to form a new filament.
Identifier: GO:0051126
Synonyms: down regulation of actin nucleation; down-regulation of actin nucleation; downregulation of actin nucleation
Parent terms: is a regulation of actin nucleation; is a negative regulation of cytoskeleton organization; is a negative regulation of supramolecular fiber organization
Regulates: negatively regulates actin nucleation
Child terms with annotated genes: negative regulation of Arp2/3 complex-mediated actin nucleation (4)
